Transcription factor: NFE2L1 (NFE2 like bZIP transcription factor 1)
Species: Homo sapiens
Database: ChEA3 tissue library, osteoblast
Content: genes co-expressed with the factor in samples of this tissue

Co-expressed genes (300):
RTN4, CLCN3, ZNF404, FYRD1, MARF1, CRMP1, ABCA2, IDS, ITGB5, SGCB, KCTD7, PIGG, PAFAH2, LMLN, HGSNAT, ULK1, ZFP2, AC138969.4, ATP6AP2, SDAD1P1, ZNF577, CHPF, CAMTA2, ITM2B, PLBD2,
PSAP, MT-ND6, FAM231D, SKI, OS9, CACNB1, ITFG1, GOLGA8N, RP11-1212A22.4, CRIPAK, RHBDD1, RP11-49C9.2, TBC1D20, PTPN21, HEXA, ZDHHC11, EIF4G3, MAN1B1, ATF7, MAN2B2, RNF170, APBB2, IQSEC1, HERPUD1, CLIP1,
MBD6, ABHD15, PRMT2, UBE2Q1, TGOLN2, SLC38A10, CLN8, GPR107, GARS1, ZNF23, AC008810.1, AL135745.1, UBE2H, LAMP1, SEC63, TECTA, CCPG1, ERICH2, ZNF135, FRG1BP, ZNF117, ZNF862, DCAF5, PMEPA1, GOLGA8J,
FSCN2, PTPRM, MAP1LC3B, ZNF337, ZNF605, ATRN, GTPBP2, CCDC191, MTF1, GPX8, ALDH1L2, PSAT1, NCSTN, SH3BP5, POFUT2, PJVK, ZNF610, ZDHHC9, INTS3, TMEM254, TBX19, YY2, AC068279.3, CDC42BPB, ZNF334,
TMEM260, GCNA, CTSD, GOLGA1, DMTF1, FAM219B, ADCY6, PHLDB1, ARHGEF37, PREPL, ARMCX2, SLC46A3, TBC1D9B, ZNF415, PAPPA2, MMAA, CH17-5A7.1, TTC13, SPIN3, CUBN, KIAA0753, GPR137B, COPZ2, GLRB, WARS1,
PNMA1, POGZ, AC074141.3, RARA, CYB561D1, NDST2, MATCAP1, APBB3, PLXNA3, THNSL1, ZNF10, GCC1, RP11-295K3.1, CRYGS, SYVN1, ZMIZ2, EGR2, UNC5B, SPRY3, CXXC5, NFE2L2, NPIPP1, TMEM267, IGSF8, SAXO4,
NPIPA1, IPO13, KIAA0232, DAB2, SLC39A6, KCNMA1, XPOT, TRIM66, TAS2R5, FYN, RP11-927P21.5, MBD1, ZFP62, RP4-800G7.2, GOLGA8M, BBS10, IFNAR1, ZNF84, RP13-104F24.3, MT-ND5, TPRG1L, CFAP44, ADAMTS13, TPP1, DLGAP4,
RP13-104F24.1, MT-CYB, DISP1, MON1B, SH3YL1, MFSD1, EEIG1, REEP5, PTPRA, ZNF432, CTD-2331H12.5, RNF187, ATP11A, ZNF248, RNF146, FHIP1B, RTN3, CDC16, RP4-740C4.5, ZDHHC5, NBPF12, EZH1, MAST2, DNAJB9, SEL1L,
HTRA1, PABPC4, GALNT11, JRKL, ZNF384, SLC6A9, TUBE1, ELP1, GPR173, CYP2E1, ARHGEF10, RNF6, USP40, DYNLT3, VKORC1L1, SARAF, CPQ, SAMD9L, AP000322.53, CH507-396I9.3, PGRMC2, RIOK3, PDCD6IP, WASL, ITGA11,
NPDC1, WIPF2, PKD1, WDR26, MAN2A2, SPIRE1, CFAP53, TG, MT-ND4L, ZFAND3, SLC29A3, RUSC2, SIDT2, IL20RB, AGAP6, NALCN, MEF2A, ZSCAN18, ADM2, INSIG2, SIPA1L1, CYB5D1, TOM1L2, SPRED2, ZNF607,
CELF6, BICRAL, MAPRE3, RP11-443P15.2, CSAD, NCBP2, SYPL1, ABCB6, ZNF320, TTC17, COLGALT2, EFEMP2, CAMKK2, KLHL27, LHFPL6, TMEM131, CTBS, LRRC37A3, RASA1, GPATCH8, ATP6V0A1, BHLHE40, CLDN12, EXD2, RNF103,
PLEC, LRP11, PRRG1, KLC1, WNK1, CTD-3199J23.6, MZF1, ZNF528, ARL6IP5, NARS1, B4GALT1, CEP126, SOS1, NIPAL3, CLEC18B, GLI4, TM9SF2, UBE2G2, TMEM175, NIBAN1, SFXN3, SLC36A1, MRC2, NLRC4, SAMD4B
